PFOCR Pathways 2023
Organism: Homo sapiens
Source: Enrichr
Each entry lists genes read from a pathway figure of a published paper.

SMAD3, SMAD2, ACE, VDR, SMAD4 (PMC6949840 F3)
ADH4, ADH5, GPD1, BDH1, GPD2 (PMC6911977 F5)
ARF4, ARF5, ARF3, PHB1, TPR, ARF6 (PMC7177879 F2)
SMAD5, SMAD4, PSMD14, SMURF1, SMAD1, BMP6 (PMC7113187 F8)
JUND, EGF, BAX, GNRH2, EGFR (PMC7912811 F2)
ACE2, MYD88, ACE, ANGPT2, ANGPT1, FOXO1 (PMC7294267 F1)
ATF2, MYD88, BCAM, PRMT5, TRAF6, MAK, TIRAP, JAK2 (PMC7956519 F2)
IL6, TRADD, ALPL, CASP3, LIF, TNF, NLK (PMC7059563 F4)
APC, KCNQ1, TRPC5, TRPV4, TRPM4, CFTR (PMC7552962 F1)
CASR, FRS2, GRB2, SPX, IP6K1, XPR1 (PMC7599912 F3)
TPI1, PGAM1, PGK1, GAPDH-PS15, DLD, ENO2, ALDOC, GAPDH (PMC3359223 F1)
PYROXD1, POMT1, TRAPPC11, POMT2, POMGNT2, POMGNT1 (PMC7389686 F1)
STAT1, OAS2, STAT2, IRF3, IRF9, IRF7, IFIT2 (PMC7232345 F7)
SMAD3, SMAD2, SP1, SMAD4, MAK (PMC6461947 F6)
IL1B, MYD88, IL4, TNF, TLR4 (PMC7014170 F5)
TLR2, ANXA1, BCAM, FPR2, FPR1, CD36, TFPI, TLR4 (PMC6446225 F1)
EDN1, HDAC4, JUN, HGF, BCL2, PTEN, MET, MTOR (PMC6953055 F1)
CDH5, CD74, CXCR2, CXCR4, MIF, MTOR, ATG5, CD44 (PMC4365493 F8)
PLP2, PTEN, MUC4, MTOR, IGF1R (PMC8005514 F3)
KEAP1, NLRP3, BCL2, BAX, ATF6, EIF2A, ATF4 (PMC6657303 F4)
MECP2, CDKL5, AUTS2, BDNF, RAC1, SHANK3 (PMC7707960 F1)
TLR2, MYD88, TRAF6, MAK, NLRP3, MTOR, TLR4 (PMC7569438 F10)
EGF, DHH, MYC, IHH, HAS3, CD44 (PMC7532973 F8)
MAVS, TRAF5, TBK1, TRAF6, IRF3, TRAF3, TRAF2, IRF7 (PMC7267026 F2)
IL33, CR1, CXCR1, RIPK3, HMGB1, MLKL, TLR4 (PMC8006293 F9)
SRC, STAT3, AIP, AHR, JAK2 (PMC8027476 F6)
FANCI, FANCM, FANCD2, PALB2, ATR (PMC8026967 F4)
LFNG, CREBBP, APELA, NCSTN, NUMB (PMC7961974 AF8)
GHR, GH2, SRC, GRB2, SHE, JAK2 (PMC7226428 F1)
SMO, SUFU, PTCH1, KIF7, GLI3 (PMC6703955 F1)
SEMA3A, CX3CR1, BAX, KLF5, CDC42 (PMC7146986 F9)
CXCL12, LASP1, CCND1, AGO2, CCR7, EIF4G2 (PMC7564666 F6)
LATS2, LATS1, AXL, TAFAZZIN, CDH1, MST1 (PMC3655322 F3)
TLR2, MYD88, TIRAP, TLR6, TLR5, TLR4, CD44 (PMC6072627 F2)
FEN1, RAD51, POLE, RAD52, EXO1, BRCA1, BRCA2 (PMC6921965 F1)
INCENP, NET1, CDC14A, CIB2, BUB1, CDC20 (PMC7261723 F8)
CAT, SMO, SUFU, PTCH1, GLI2, GLI1, GLI3 (PMC6693703 F1)
CCL24, FGL2, TNFSF11, MATN2, IGF2, AREG, CST7, GAS6 (PMC7415793 F4)
COQ5, COQ3, COQ2, TH, HP, COQ7, COQ6 (PMC2475804 F1)
BAD, XIAP, TRADD, BAX, FADD, BID (PMC7179138 F5)
